# Lung-respiratory Mucous Cell

Organism: Homo sapiens
Source: Enrichr library Tabula Sapiens
Set type: marker genes of a cell type
Resource: https://tabula-sapiens-portal.ds.czbiohub.org/

Genes (99):
- RPS15A (ribosomal protein S15a)
- ZFP36 (ZFP36 zinc finger CCCH-type)
- SCGB1A1 (secretoglobin family 1A member 1)
- RPL18 (ribosomal protein L18)
- EEF1A1 (eukaryotic translation elongation factor 1 alpha 1)
- RPL41 (ribosomal protein L41)
- RPS18 (ribosomal protein S18)
- FAU (FAU ubiquitin like and ribosomal protein S30 fusion)
- KRT19 (keratin 19)
- RPL11 (ribosomal protein L11)
- CXCL17 (C-X-C motif chemokine ligand 17)
- SFTPB (surfactant protein B)
- WFDC2 (WAP four-disulfide core domain 2)
- KRT7 (keratin 7)
- RPL18A (ribosomal protein L18a)
- RPL12 (ribosomal protein L12)
- MT-ND3 (mitochondrially encoded NADH dehydrogenase 3)
- LCN2 (lipocalin 2)
- RPS24 (ribosomal protein S24)
- CP (ceruloplasmin)
- BPIFA1 (BPI fold containing family A member 1)
- RPS29 (ribosomal protein S29)
- SCGB3A1 (secretoglobin family 3A member 1)
- RPS27 (ribosomal protein S27)
- RPL3 (ribosomal protein L3)
- RPS2 (ribosomal protein S2)
- MT-ATP6 (mitochondrially encoded ATP synthase 6)
- RPL35A (ribosomal protein L35a)
- RPLP1 (ribosomal protein lateral stalk subunit P1)
- TMSB10 (thymosin beta 10)
- RPL15 (ribosomal protein L15)
- RPL13A (ribosomal protein L13a)
- RPS5 (ribosomal protein S5)
- RPS19 (ribosomal protein S19)
- RPL32 (ribosomal protein L32)
- XBP1 (X-box binding protein 1)
- RARRES1 (retinoic acid receptor responder 1)
- KLF6 (KLF transcription factor 6)
- RPL27A (ribosomal protein L27a)
- SERF2 (small EDRK-rich factor 2)
- AGR2 (anterior gradient 2, protein disulphide isomerase family member)
- RPS28 (ribosomal protein S28)
- NFKBIA (NFKB inhibitor alpha)
- RPL29 (ribosomal protein L29)
- MT-CYB (mitochondrially encoded cytochrome b)
- MT-ND2 (mitochondrially encoded NADH dehydrogenase 2)
- B2M (beta-2-microglobulin)
- FTH1 (ferritin heavy chain 1)
- FOS (Fos proto-oncogene, AP-1 transcription factor subunit)
- S100A9 (S100 calcium binding protein A9)
- GSTP1 (glutathione S-transferase pi 1)
- RPS11 (ribosomal protein S11)
- RPL21 (ribosomal protein L21)
- PIGR (polymeric immunoglobulin receptor)
- RPS16 (ribosomal protein S16)
- CYB5A (cytochrome b5 type A)
- SCGB3A2 (secretoglobin family 3A member 2)
- RPS21 (ribosomal protein S21)
- RPS3 (ribosomal protein S3)
- RPS7 (ribosomal protein S7)
- MT-CO1 (mitochondrially encoded cytochrome c oxidase I)
- PTMA (prothymosin alpha)
- MT-CO2 (mitochondrially encoded cytochrome c oxidase II)
- TPT1 (tumor protein, translationally-controlled 1)
- LTF (lactotransferrin)
- MUC5B (mucin 5B, oligomeric mucus/gel-forming)
- RPL39 (ribosomal protein L39)
- RPL37 (ribosomal protein L37)
- MT-CO3 (mitochondrially encoded cytochrome c oxidase III)
- RPL35 (ribosomal protein L35)
- SSR4 (signal sequence receptor subunit 4)
- SLPI (secretory leukocyte peptidase inhibitor)
- RPS6 (ribosomal protein S6)
- RPL30 (ribosomal protein L30)
- RPS27A (ribosomal protein S27a)
- RPL28 (ribosomal protein L28)
- RPL8 (ribosomal protein L8)
- RPS15 (ribosomal protein S15)
- RPS23 (ribosomal protein S23)
- JUN (Jun proto-oncogene, AP-1 transcription factor subunit)
- RPS8 (ribosomal protein S8)
- CD74 (CD74 molecule)
- MT-ND1 (mitochondrially encoded NADH dehydrogenase 1)
- MT-ND4 (mitochondrially encoded NADH dehydrogenase 4)
- CLU (clusterin)
- MGST1 (microsomal glutathione S-transferase 1)
- RPL19 (ribosomal protein L19)
- RPS9 (ribosomal protein S9)
- RPL34 (ribosomal protein L34)
- RPLP2 (ribosomal protein lateral stalk subunit P2)
- MT-ND5 (mitochondrially encoded NADH dehydrogenase 5)
- RPL36 (ribosomal protein L36)
- BPIFB1 (BPI fold containing family B member 1)
- HSP90AA1 (heat shock protein 90 alpha family class A member 1)
- FTL (ferritin light chain)
- RPL37A (ribosomal protein L37a)
- S100A6 (S100 calcium binding protein A6)
- RPL7A (ribosomal protein L7a)
- RPS14 (ribosomal protein S14)
